Organism: Homo sapiens
Source: Probes & Drugs

Targets (4):
- MC5R (melanocortin 5 receptor): cellular pActivity 6.68
- MC3R (melanocortin 3 receptor): cellular pActivity 7.5
- MC1R (melanocortin 1 receptor): cellular pActivity 6.39
- MC4R (melanocortin 4 receptor): cellular pActivity 6.37

Compound: PD184316
